# FXR2 (FMR1 autosomal homolog 2)

Organism: Homo sapiens
Source: ChIP-Atlas target genes
Method: ChIP-seq peaks within 1 kb of the transcription start site, averaged over public experiments; at most 1,000 genes are listed

Genes ranked by mean peak score (1000):
IGSF8, SPATC1L, STK17A, SYPL1, RBM42, SEPTIN9, RAD51AP2, SP2, DNM2, ZNF784, JOSD2, CFAP410, HAUS5, EVI5L, TCF3, RBM23, HNRNPL, CIC, SALL4, HSD11B2, SP5, NOC4L, DDX51, SSNA1, ANAPC2,
RCOR3, NUP153, AP2A1, ZBTB21, CWC25, TOMM40, LRMDA, SLC25A25, NAIF1, RAB5B, FANCD2, AGAP11, PER2, PIM1, NOP9, DHRS1, SP1, HHIPL1, CCDC85C, VPS37B, ZNF335, MRPL55, KMT5C, FOSB, FOS,
NR1D2, NKIRAS1, TOM1L2, DRC3, MAGOHB, CYTH2, NLK, GPR108, ADPGK, GPAM, GRTP1, KHSRP, ATXN1L, LOXL3, DOK1, TSPAN8, ZNF808, RFX1, LMBR1, KPTN, BRAF, PLAAT5, EDN1, TSC1, GFI1B,
DHDDS, TSLIG2, TBL1X, FGG, OSBP, OSBPL2, AP2B1, MVK, MPV17L2, KMT5B, ANKHD1-EIF4EBP3, ANKHD1, ISOC2, C4BPB, SSU72, KIAA0930, MTRNR2L8, GATAD2A, ETFB, HNRNPC, FAM76A, METTL25B, ISG20L2, FBH1, ANKRD16,
KCTD9, CDCA2, LOC101927572, GRK6, ALKBH6, RAB22A, TEF, EIF2AK3, HDGFL2, CCDC86, TBL3, CDCA7, OSBPL8, CCNI, POGZ, USP36, LGR5, IPO11, FAM149B1, ECD, PRSS23, YJU2, PRMT1, MAF1, ANKRD1,
RAB11B, MRPL2, MRM3, KLC4, GLOD4, ABHD2, TMUB2, DDX49, COPE, RRM1, DLC1, YAP1, PPP5D1P, CALM3, PWWP2A, MAGOH, HOMER1, PER3, PEF1, CCDC61, PMVK, EPHA5, RLF, TMPRSS13, SPHK2,
RPL18, TRMT5, SLC38A6, DRAP1, C11orf68, RPL9, PPP2R3B, NOSTRIN, LIAS, WHR1, DXO, AIG1, CFAP20, PHF7, BAP1, ZNF547, TRAPPC2B, TPT1, RBKS, BABAM2, MED30, ZNF687, ATP1B3, S100A2, KDM4B,
LRP6, XAB2, SHKBP1, BTBD9, MTRNR2L2, CD55, CCNG2, HECA, RGS5, TMEM160, AASDH, UBB, ERP27, P4HB, TBC1D10B, MYL11, CYP51A1, CDK11B, SLC35B1, ZNF143, MAPKAPK5, ELL2, ZFAND2A, TMEM60, PHTF2,
CCDC59, KAT8, BRWD1, PAF1, CENPA, KRTAP3-1, COQ7, RNPS1, ATAD2, AP5S1, PDE4A, ANP32E, RPS8, LIMS1, SELENOW, EIF4A2, PSTK, ZNF628, TRAPPC6A, BLOC1S3, SLX1B, SLX1A, DBP, CBLC, BOLA2B,
BOLA2-SMG1P6, BOLA2, PSKH1, NSUN4, MRTFA, TNFRSF19, MIA3, BMAL1, RPS6KB2, IQGAP2, ZNF721, PIGG, COLEC12, SF3B5, NGDN, ZFPL1, SAP30BP, RECQL5, CDCA5, CDC14B, NUP214, FDXACB1, CFAP68, CNOT3, GABPB2,
FRYL, PLAG1, CHCHD7, PROSER3, HSPB6, CALM2, C1D, RRP15, RAB4B, RAB40B, EIF4A1, CLTC, GTF2H3, EIF2B1, ASAP1, KCNK2, SRI, MYH14, NEBL, MUC1, MTCL1, ENSA, JARID2, ZNF805, HOOK1,
ATAD3B, ZNF48, PPP1R13L, POLR1G, DPY19L3, CSNK1G2, PIN1, VPS37A, NDC80, METTL4, CNOT7, ZSWIM3, ZNF576, IRGQ, ACOT8, UBQLN1, EPN1, IGSF9, JOSD1, ATF4, RANBP2, PLEKHG1, MAPKAPK3, ECT2, CISH,
TRMT61A, TIMM50, SLC44A2, RASGRP3, ING4, ZBTB18, FDXR, MAP3K7, GUK1, CHLSN, RTL10, NKD1, GNB1L, NOLC1, DDX59, C8orf33, SKIC2, NELFE, G3BP1, THUMPD1, TDRD5, WDR53, FBXO45, TARDBP, GHITM,
TMPRSS4, TMEM208, FBXL9P, IBA57, AP1G1, ZNF654, CGGBP1, ALKBH7, TBC1D17, SLC2A3, AKT1S1, TRAF2, OPA3, NCAPH2, LMF2, AK2, RPS6KA5, DGLUCY, VASP, SYNE2, RFX3, TMEM183A, NFATC2IP, SOWAHB, ZMYM2,
DNAJB12, ZSCAN4, TMEM230, STT3A, SPTLC1, SH3D19, IDH3B, TEPSIN, SPSB3, SLC35E1, NDUFAF8, STARD13, NOTCH2NLC, PIK3C2B, MED6, GPRC5A, UFSP2, TRMT44, CHMP1B, ACOX3, POLD3, STX4, SREBF2, NUMB, GARIN5A,
EMC10, TP53INP2, ASPG, HSPE1-MOB4, HSPE1, HSPD1, OXNAD1, LANCL2, DPH3, DOLPP1, SIRT2, POR, NFKBIB, MOCS3, DPM1, CCDC124, CAMTA1, UNC13D, RNF139, RHEB, PEX10, MEGF8, ELMO2, SLC35E2A, POMZP3,
HECW2, PABPN1, NOTCH2, GRAMD1A, APTX, RBL1, UBC, STX18, SPINK1, ATG9A, ANKZF1, SUPT7L, SLC4A1AP, PKM, TMEM147, UBE2S, RPL13A, RAD23A, PPIL4, FGD3, FCF1, AREL1, RMDN3, RANBP6, KRT80,
ZC3H3, RTF2, RNF166, POLR1F, MRPL4, CTU2, RAB40C, ISG20, HDAC6, FLAD1, TMPRSS11F, HNRNPUL1, CDIPT, ZBTB20, RASSF7, MORF4L1, LMNTD2, TSPAN31, NELFA, BCAS2, STAT3, SIVA1, BDP1, RGPD2, RGPD1,
OS9, CALM1, TRIB1, STIP1, NUDT18, LIN37, HBP1, DUS4L-BCAP29, DUS4L, DCAF7, COG5, SELENOK, RPN2, MROH8, LENG8, LAMP1, KCNMA1, CENPE, RTN1, PPP1CC, NFKB2, DHRS12, COLEC11, ATXN2, FAM186A,
ZSCAN32, ZNF174, TBC1D13, NFX1, ITGB3BP, FBXO34, EFCAB7, DCUN1D4, CACYBP, ZNF180, LSR, FAM53C, CDC25C, TRIP12, SLC25A28, MTHFSD, KIF15, KIAA1143, FBXO36, DNAJB5, ZNF140, SUPV3L1, FAM131A, CYCS, BICRA,
RGS9BP, KATNB1, ANKRD27, SNRPC, SETD3, KAT6A, ILRUN, DDX19A, CCNK, USF3, RPUSD1, RNF220, CHTF18, MTCH1, CDC23, THOC1, TEX12, GSTO1, EXOSC5, BCKDHA, ZFYVE21, XRCC3, THRSP, MED20, BYSL,
POLR1H, NOL3, IFT52, TP53BP1, TMTC4, TAGLN2, LRCH4, KAT6B, HIVEP1, FBXO24, ZBED8L, NR4A1, NOL10, RPP40, RELB, COPS8, NOTCH2NLB, LDAH, SRRD, SAMD4B, PNN, MTBP, MRPL13, KMT2D, HPS4,
CDH17, WDR24, UBR4, MMUT, LRP10, FBXL18, DMAC2, CENPQ, ATP9B, VAMP3, TTLL12, TRAIP, PRKACA, PAK1IP1, NOTCH2NLA, DNAAF3, C6orf52, ATF3, ANKRD44, ZNF524, PPM1B, NDUFA10, H2AZ2, FIZ1, ATXN7L2,
ZSWIM4, ZNF571, ZNF540, VPS45, RNF40, PWP1, NUF2, KDM3A, CFAP119, ATP7B, ARHGAP45, ALG11, ZBTB45, TEAD1, RNF44, PGAP2, LRRC57, HAUS2, CCDC102A, BCL3, ZNF76, ZBTB3, SCEL, MTOR, HUS1,
TRIAP1, TNRC18, POLB, NR1H2, DDX42, CTNNA1, CCDC47, ALG10B, SLC25A3, RBBP8NL, RAB3A, PAK1, NAPA, METTL1, FBXO11, EEF1AKMT3, COMMD1, CCT4, USP14, RARB, LY6G6D, DNTTIP2, AXL, ARG2, SNRNP70,
POT1, GOLGA3, ERCC5, CTNNB1, CLUL1, ACTN1, TMEM41A, SECISBP2, SDE2, PINX1, NXT1, LRRC3, FUS, BZW2, ANKMY2, FASTKD4, SNRPD2, RTRAF, RPIA, QPCTL, PSME3, NR6A1, ADRM1, TMX2, SLC35E2B,
SCAF1, NUP62, MED19, IL4I1, EPB41L5, ATF5, ZNF561, THAP9, SETDB1, SEC31A, TSN, PHF5A, EDC3, DOHH, C9orf72, ACO2, STK35, SPRED1, MTF2, H4C12, AKAP9, ZNF304, WASHC2C, RAB5IF, PRPF6,
PPP6R3, PDIA6, H3-3A, ATXN2L, ZNF565, ZNF146, SLC35H1, ID1, ESYT2, ZSWIM6, ZNF165, RCE1, NUFIP1, GPALPP1, DUSP10, ARID4A, ZDHHC3, SRPRA, POLR2M, MAP1LC3B, LAP3, KPNB1, HEXIM2, FBXO31, EXOSC7,
C19orf48P, H4C15, H4C14, GPCPD1, EMC4, CRY2, ATG16L2, USP30, UNKL, PGD, MAB21L4, GRWD1, TUBB2A, TCERG1, RCOR1, FEM1A, FDPS, UQCC4, ZSCAN21, TTC21B, RFX2, GCDH, C1orf53, BABAM1, ZNRD2,
VCP, PPWD1, NUP155, KDM5B, HDAC4, DKK1, CSTF1, CENPK, AURKA, ZNF555, WDR11, USP54, TRIM28, KLHL25, CDK16, CCDC97, BPGM, AOPEP, PPP2R1A, MRPL40, LONP1, HIRA, CDK11A, CATSPERD, ATP5F1B,
ADPRS, TTBK2, TMEM222, SLC35F5, SLC25A42, PNPLA8, MAP2K1, MATCAP1, STAU1, SPAG7, SLC7A6, SERTAD4, PRPF8, IGFL4, HIBADH, EIF2S3, UBE2I, RMI1, RECQL, NEURL2, MRPL44, KRTAP2-3, HNRNPK, GOLT1B, FRAT1,
EIF3F, CTSA, CANX, ZNF770, SRSF11, PRSS2, PIK3R4, PCID2, NRL, LRRC40, GTF3C5, GLRX2, GBF1, DCAF11, CUL4A, WDR75, MDM4, UBE2B, TET3, PIP4P1, PAFAH2, MTHFR, DCAF10, CYP27A1, CRBN,
CLCN6, CLASRP, CDKL3, ZSWIM7, TTC19, TMEM52B, TM9SF4, PEPD, MSMO1, MPHOSPH8, KMT2A, ICE1, HIP1, GBA1, EXOC4, EIF2D, ARPP21, AJUBA, AGRN, ACP3, ZNF501, TTC16, TMEM198, QRICH1, PTRH1,
KRT8, CHPF, CDS1, ALDH3A1, ZC3H6, SRGAP2, SKA2, PRR11, POLR2J3, NR2C2, KIAA0040, HK1, TSLIG3C, RUMY1, CDADC1, ZNF830, SLC35A4, PPP2R5C, PPP1R15B, ORMDL3, ERCC6L2, CKAP2, CCT6B, CCNL1, APBB3,
ZNF580, ZNF384, TRDMT1, SRXN1, PTEN, PPIB, KLLN, HES4, EIF1, CRY1, BATF, ADD3, ZNF543, ZFAND6, PRR3, MTMR12, MIDEAS, MAPKAPK2, GNL1, CAAP1, ADAP1, UBA2, TTC1, SLC39A6, SARS2,
RIMKLB, OXSR1, MRPS12, KDM5C, GPHRA, DAZAP2, VPS50, VCPKMT, UBP1, PSMC4, MDN1, KRR1, HEPACAM2, WTAP, TIGD1, TFPT, SOD2, SNRPB, RHPN1, PRPF31, N4BP1, ING3, FOSL1, FBXW7, FAM117A,
EIF4E2, CDK5RAP1, ASH1L, SNRPA, SESN1, NUP133, NCBP2AS2, NCBP2, IMMT, COQ3, CLPTM1, ACTMAP, TRIM13, STK40, SPACA9, PACRGL, NDUFB3, NBN, JUP, GSN, GNAL, GAN, HYCC2, ANKRD13C, AK8,
ZCCHC4, ZBTB38, XPO4, TTC4, SQLE, RFC1, PPFIBP2, PMF1-BGLAP, PMF1, PLD3, OSBPL1A, MYL12B, LENG1, HMGCS1, EXO1, C19orf47, WDR83OS, WDR83, SLC2A8, PXMP4, PRKAG1, PPFIA4, PODNL1, PANK2, MEF2D,
LAMTOR4, KCTD2, HMGCR, DCAF15, COPS4, BCL7B, ATP5PD, ACBD6, WDR81, TUFM, TUBGCP6, TOB2, SH2B1, RPP14, RNF187, PLEKHO2, PEX5, NAT14, MTPAP, KLRC2, HTD2, HPS5, GTF2H1, EXOSC9, CTR9,
TRRAP, SLC38A8, SLC35A1, PDXP, MARCHF8, JCHAIN, GTPBP6, CYLD, CPHXL, CDH15, CBLB, UQCC6, ZNF771, UTP18, TOM1, RNASEH1, POLE3, PELP1, MBTD1, JPT2, IMP4, IGFL2, HEXIM1, FAM110A, CDKAL1
